Organism: Arabidopsis thaliana
Source: AGRIS AtRegNet (part 1 of 2)

DAP-seq targets, PMID 27203113 (3445):
4CL1, 4CL8, 5PTASE13, A/N-InvD, A/N-InvF, AACT1, AAO2, AAP2, AAP4, ABA1, ABC1, ABCA2, ABCA5, ABCB1, ABCB16, ABCB17, ABCB22, ABCB7, ABCC4, ABCE2, ABCG12, ABCG21, ABCG31, ABCG32, ABCG39,
ABCG40, ABCG5, ABCI19, ABCI21, ABF2, ABI1, ABI2, ABI4, ABIL1, ABO5, ABR1, ACA1, ACA4, ACBP4, ACHT3, ACL, ACLA-1, ACO2, ACOS5, ACR7, ACS4, ADAP, ADF5, ADH1, ADK1,
ADS1, ADS2, ADT6, AFH1, AGC1.5, AGD1, AGD5, AGF1, AGF2, AGG3, AGL15, AGL42, AGL55, AGL72, AGL79, AGL99, AGO10, AGO2, AGO3, AGP1, AGP2, AGP4, AGP41, AGP9, AGT2,
AHA10, AHL19, AHL20, AHP5, AIF1, AIL6, AIL7, AIRP1, AIRP2, AKRP, ALMT9, ALPHA DOX2, alpha-ADR, AMP1, AMT1;2, AN, ANAC087, ANK1, ANL2, ANTR2, AP2, AP4.3A, APC7, APE1, APG1,
APL, APL2, APM1, APRR2, APRR4, ARA12, ARAC1, ARC6, AREB3, ARF1, ARF10, ARF11, ARF19, ARF21, ARGAH1, ARGOS, ARI16, ARO2, ARR11, ARSK1, ASP3, ASP5, ASPG1, AST91, ASY2,
AT-HF, AT-HSFB2B, AT-IE, At17.1, AT1G01115, AT1G01210, AT1G01320, AT1G01453, AT1G01471, AT1G01540, AT1G01810, AT1G01930, AT1G01980, AT1G01990, AT1G02070, AT1G02210, AT1G02270, AT1G02360, AT1G02380, AT1G02405, AT1G02460, AT1G02650, AT1G02710, AT1G02870, AT1G02890,
AT1G03022, AT1G03200, AT1G03240, AT1G03620, AT1G03830, AT1G03990, AT1G04171, AT1G04200, AT1G04300, AT1G04330, AT1G04660, AT1G04800, AT1G04910, AT1G04930, AT1G04970, AT1G05020, AT1G05040, AT1G05135, AT1G05170, AT1G05270, AT1G05310, AT1G05730, AT1G05770, AT1G05790, AT1G05835,
AT1G05840, AT1G05870, AT1G05894, AT1G05920, AT1G05990, AT1G06148, AT1G06750, AT1G06760, AT1G06840, AT1G07135, AT1G07220, AT1G07280, AT1G07330, AT1G07728, AT1G07901, AT1G08050, AT1G08210, AT1G08315, AT1G08890, AT1G09010, AT1G09176, AT1G09280, AT1G09730, AT1G09750, AT1G09920,
AT1G10040, AT1G10160, AT1G10640, AT1G10690, AT1G10880, AT1G10990, AT1G11070, AT1G11230, AT1G11265, AT1G11320, AT1G11380, AT1G11390, AT1G11590, AT1G11740, AT1G11770, AT1G11850, AT1G11905, AT1G11930, AT1G12050, AT1G12250, AT1G12380, AT1G12440, AT1G12500, AT1G12810, AT1G13370,
AT1G13390, AT1G13640, AT1G13780, AT1G13820, AT1G13930, AT1G13940, AT1G13970, AT1G14090, AT1G14170, AT1G14330, AT1G14390, AT1G14590, AT1G14640, AT1G14650, AT1G14680, AT1G14730, AT1G14780, AT1G15060, AT1G15190, AT1G15530, AT1G15730, AT1G15800, AT1G15825, AT1G15830, AT1G15840,
AT1G15850, AT1G15920, AT1G15970, AT1G16210, AT1G16510, AT1G16705, AT1G16790, AT1G16810, AT1G17270, AT1G17345, AT1G17615, AT1G17620, AT1G17640, AT1G17744, AT1G18230, AT1G18265, AT1G18290, AT1G18340, AT1G18360, AT1G18680, AT1G19000, AT1G19200, AT1G19310, AT1G19400, AT1G19470,
AT1G19620, AT1G19650, AT1G19840, AT1G19968, AT1G19970, AT1G20150, AT1G20730, AT1G20740, AT1G20967, AT1G20970, AT1G20990, AT1G21140, AT1G21400, AT1G21475, AT1G21530, AT1G21540, AT1G21550, AT1G21680, AT1G21730, AT1G21790, AT1G22410, AT1G22480, AT1G22520, AT1G22610, AT1G22830,
AT1G23040, AT1G23100, AT1G23170, AT1G23300, AT1G23390, AT1G23610, AT1G23780, AT1G23980, AT1G24160, AT1G24485, AT1G24610, AT1G25320, AT1G25370, AT1G25400, AT1G25460, AT1G26090, AT1G26100, AT1G26160, AT1G26880, AT1G26930, AT1G27020, AT1G27090, AT1G27120, AT1G27150, AT1G27210,
AT1G27420, AT1G27470, AT1G27540, AT1G27550, AT1G27620, AT1G27710, AT1G28390, AT1G28447, AT1G28600, AT1G28660, AT1G28760, AT1G28990, AT1G29041, AT1G29470, AT1G29660, AT1G29740, AT1G29760, AT1G29790, AT1G30170, AT1G30260, AT1G30473, AT1G30600, AT1G30660, AT1G30690, AT1G30720,
AT1G30730, AT1G30780, AT1G30800, AT1G30920, AT1G31150, AT1G31310, AT1G31670, AT1G31690, AT1G31710, AT1G31790, AT1G31840, AT1G31850, AT1G32020, AT1G32045, AT1G32172, AT1G32190, AT1G32290, AT1G32630, AT1G32650, AT1G32660, AT1G32760, AT1G32860, AT1G32910, AT1G32970, AT1G32975,
AT1G33020, AT1G33265, AT1G33290, AT1G33610, AT1G33670, AT1G33743, AT1G33785, AT1G34200, AT1G34580, AT1G34630, AT1G35110, AT1G35200, AT1G35420, AT1G35465, AT1G35500, AT1G35516, AT1G35570, AT1G35600, AT1G35700, AT1G36150, AT1G36330, AT1G43005, AT1G43245, AT1G43415, AT1G43570,
AT1G43665, AT1G43886, AT1G43997, AT1G44125, AT1G44191, AT1G45010, AT1G45231, AT1G45248, AT1G45688, AT1G45760, AT1G47280, AT1G47440, AT1G47830, AT1G48090, AT1G48280, AT1G48610, AT1G48670, AT1G48750, AT1G49032, AT1G49370, AT1G49740, AT1G49750, AT1G49900, AT1G50040, AT1G50270,
AT1G50400, AT1G50470, AT1G50660, AT1G50780, AT1G50920, AT1G51310, AT1G51410, AT1G51440, AT1G51540, AT1G51805, AT1G51850, AT1G51980, AT1G52085, AT1G52087, AT1G52140, AT1G52270, AT1G52490, AT1G52510, AT1G52630, AT1G53060, AT1G53163, AT1G53200, AT1G53260, AT1G53420, AT1G53460,
AT1G53600, AT1G53620, AT1G53625, AT1G53780, AT1G54200, AT1G54215, AT1G54450, AT1G54740, AT1G55040, AT1G55050, AT1G55260, AT1G55365, AT1G55430, AT1G55440, AT1G55450, AT1G55760, AT1G55880, AT1G55964, AT1G56020, AT1G56190, AT1G56270, AT1G56300, AT1G56423, AT1G56500, AT1G56670,
AT1G57765, AT1G58120, AT1G58122, AT1G58420, AT1G58460, AT1G58643, AT1G59850, AT1G60060, AT1G60380, AT1G60580, AT1G61100, AT1G61240, AT1G61260, AT1G61400, AT1G61415, AT1G61590, AT1G61620, AT1G61660, AT1G61780, AT1G61860, AT1G61890, AT1G61980, AT1G62050, AT1G62130, AT1G62240,
AT1G62301, AT1G62310, AT1G62333, AT1G62450, AT1G62500, AT1G62520, AT1G62870, AT1G62970, AT1G63420, AT1G63480, AT1G63490, AT1G63550, AT1G63570, AT1G63580, AT1G63830, AT1G64140, AT1G64142, AT1G64385, AT1G64450, AT1G64500, AT1G64510, AT1G64600, AT1G64650, AT1G64760, AT1G64870,
AT1G65070, AT1G65710, AT1G66220, AT1G66235, AT1G66500, AT1G66910, AT1G67035, AT1G67328, AT1G67420, AT1G67570, AT1G67590, AT1G67700, AT1G67760, AT1G67800, AT1G67865, AT1G68220, AT1G68400, AT1G68470, AT1G68552, AT1G68570, AT1G68585, AT1G68670, AT1G68907, AT1G69080, AT1G69526,
AT1G69580, AT1G69610, AT1G70000, AT1G70270, AT1G70380, AT1G70550, AT1G70620, AT1G70960, AT1G70990, AT1G71140, AT1G71150, AT1G71170, AT1G71370, AT1G71490, AT1G71850, AT1G71950, AT1G71980, AT1G72175, AT1G72180, AT1G72240, AT1G72270, AT1G72430, AT1G72530, AT1G72600, AT1G72820,
AT1G73320, AT1G73350, AT1G73390, AT1G73480, AT1G73550, AT1G73580, AT1G73710, AT1G73750, AT1G73850, AT1G73860, AT1G73875, AT1G74140, AT1G74150, AT1G74680, AT1G74940, AT1G75000, AT1G75090, AT1G75360, AT1G75370, AT1G75530, AT1G75550, AT1G75580, AT1G75600, AT1G75710, AT1G75800,
AT1G75810, AT1G75860, AT1G75900, AT1G76020, AT1G76185, AT1G76250, AT1G76590, AT1G76610, AT1G76620, AT1G76670, AT1G76800, AT1G76840, AT1G76870, AT1G76878, AT1G76880, AT1G76940, AT1G77090, AT1G77170, AT1G77200, AT1G77260, AT1G77330, AT1G77655, AT1G77680, AT1G77730, AT1G77780,
AT1G77800, AT1G77830, AT1G77855, AT1G78040, AT1G78350, AT1G78420, AT1G78530, AT1G78810, AT1G78850, AT1G79080, AT1G79120, AT1G79170, AT1G79190, AT1G79630, AT1G79660, AT1G80120, AT1G80130, AT1G80360, AT1G80580, AT2G01010, AT2G01023, AT2G01080, AT2G01220, AT2G01410, AT2G01680,
AT2G01970, AT2G02061, AT2G02620, AT2G02730, AT2G03250, AT2G03490, AT2G03505, AT2G04050, AT2G04090, AT2G04150, AT2G04190, AT2G04280, AT2G04590, AT2G04680, AT2G04710, AT2G04795, AT2G05441, AT2G05518, AT2G05580, AT2G05810, AT2G05812, AT2G06500, AT2G06822, AT2G07420, AT2G07687,
AT2G07716, AT2G07744, AT2G07811, AT2G08986, AT2G09187, AT2G09800, AT2G10950, AT2G10990, AT2G12462, AT2G13180, AT2G13290, AT2G13300, AT2G13410, AT2G13440, AT2G13623, AT2G13660, AT2G13960, AT2G14070, AT2G14080, AT2G14220, AT2G14420, AT2G14460, AT2G14520, AT2G14550, AT2G14760,
AT2G14790, AT2G14870, AT2G15100, AT2G15345, AT2G15560, AT2G15780, AT2G15880, AT2G16200, AT2G16290, AT2G16367, AT2G16660, AT2G16710, AT2G16895, AT2G16900, AT2G17033, AT2G17064, AT2G17190, AT2G17540, AT2G17680, AT2G17710, AT2G17860, AT2G17930, AT2G17972, AT2G18190, AT2G18220,
AT2G18570, AT2G18630, AT2G18670, AT2G18690, AT2G18900, AT2G19130, AT2G19200, AT2G19220, AT2G19310, AT2G19385, AT2G19410, AT2G19650, AT2G19660, AT2G19980, AT2G20060, AT2G20080, AT2G20100, AT2G20110, AT2G20250, AT2G20330, AT2G20740, AT2G21045, AT2G21080, AT2G21130, AT2G21180,
AT2G21220, AT2G21230, AT2G21237, AT2G21290, AT2G21440, AT2G21830, AT2G21920, AT2G21990, AT2G22070, AT2G22335, AT2G22660, AT2G22795, AT2G22890, AT2G22900, AT2G23060, AT2G23100, AT2G23120, AT2G23160, AT2G23440, AT2G23540, AT2G23672, AT2G23690, AT2G23700, AT2G23834, AT2G23850,
AT2G24240, AT2G24255, AT2G24330, AT2G24530, AT2G24650, AT2G25010, AT2G25130, AT2G25330, AT2G25370, AT2G25380, AT2G25409, AT2G25430, AT2G25450, AT2G25697, AT2G25760, AT2G25830, AT2G25964, AT2G26240, AT2G26340, AT2G26690, AT2G27180, AT2G27310, AT2G27505, AT2G27540, AT2G27580,
AT2G27630, AT2G27660, AT2G27720, AT2G27775, AT2G27900, AT2G27935, AT2G28120, AT2G28140, AT2G28270, AT2G28330, AT2G28440, AT2G28480, AT2G28600, AT2G28780, AT2G29260, AT2G29360, AT2G29670, AT2G29970, AT2G30000, AT2G30160, AT2G30230, AT2G30300, AT2G30380, AT2G30840, AT2G30930,
AT2G31018, AT2G31110, AT2G31240, AT2G31460, AT2G31990, AT2G32210, AT2G32220, AT2G32350, AT2G32380, AT2G32430, AT2G32520, AT2G32560, AT2G32710, AT2G33010, AT2G33090, AT2G33250, AT2G33550, AT2G33630, AT2G33707, AT2G34020, AT2G34100, AT2G34250, AT2G34360, AT2G34540, AT2G34610,
AT2G34810, AT2G34910, AT2G34970, AT2G35080, AT2G35345, AT2G35540, AT2G35570, AT2G35637, AT2G35640, AT2G35765, AT2G35830, AT2G35840, AT2G35920, AT2G36030, AT2G36090, AT2G36130, AT2G36200, AT2G36220, AT2G36320, AT2G36430, AT2G36470, AT2G36570, AT2G36580, AT2G36792, AT2G36835,
AT2G36970, AT2G37110, AT2G37200, AT2G37310, AT2G37370, AT2G37520, AT2G37580, AT2G37810, AT2G37830, AT2G38070, AT2G38090, AT2G38330, AT2G38430, AT2G38520, AT2G38920, AT2G39210, AT2G39560, AT2G39610, AT2G39620, AT2G39630, AT2G39710, AT2G39795, AT2G39980, AT2G40008, AT2G40050,
AT2G40116, AT2G40130, AT2G40200, AT2G40233, AT2G40250, AT2G40270, AT2G40360, AT2G40400, AT2G40640, AT2G40910, AT2G40990, AT2G41130, AT2G41178, AT2G41225, AT2G41231, AT2G41670, AT2G41710, AT2G41750, AT2G42005, AT2G42050, AT2G42150, AT2G42220, AT2G42270, AT2G42320, AT2G42460,
AT2G42520, AT2G42550, AT2G42560, AT2G42975, AT2G42990, AT2G43110, AT2G43150, AT2G43310, AT2G43480, AT2G43500, AT2G43580, AT2G43700, AT2G43800, AT2G43850, AT2G43870, AT2G44065, AT2G44210, AT2G44410, AT2G44430, AT2G44925, AT2G44940, AT2G45290, AT2G45340, AT2G45460, AT2G45610,
AT2G45710, AT2G45720, AT2G45730, AT2G45750, AT2G45780, AT2G45870, AT2G45940, AT2G46050, AT2G46170, AT2G46230, AT2G46380, AT2G46520, AT2G46550, AT2G46630, AT2G46910, AT2G47250, AT2G47440, AT2G47550, AT2G47670, AT2G47680, AT2G47740, AT2G47830, AT2G47895, AT2G47960, AT2G48020,
AT2G48090, AT2G48160, AT3G01060, AT3G01400, AT3G01520, AT3G01560, AT3G01570, AT3G01850, AT3G01920, AT3G02010, AT3G02060, AT3G02242, AT3G02250, AT3G02330, AT3G02490, AT3G02740, AT3G02900, AT3G02930, AT3G03230, AT3G03280, AT3G03726, AT3G03870, AT3G03920, AT3G04640, AT3G05100,
AT3G05130, AT3G05220, AT3G05230, AT3G05390, AT3G05470, AT3G05560, AT3G05905, AT3G06040, AT3G06070, AT3G06130, AT3G06240, AT3G06410, AT3G06880, AT3G06890, AT3G06970, AT3G06980, AT3G07010, AT3G07120, AT3G07170, AT3G07250, AT3G07310, AT3G07320, AT3G07340, AT3G07565, AT3G07790,
AT3G07830, AT3G07840, AT3G07870, AT3G08520, AT3G08670, AT3G08750, AT3G09030, AT3G09140, AT3G09310, AT3G09440, AT3G09505, AT3G09750, AT3G09890, AT3G09915, AT3G09930, AT3G10040, AT3G10060, AT3G10120, AT3G10200, AT3G10330, AT3G10350, AT3G10439, AT3G10440, AT3G10510, AT3G10610,
AT3G10630, AT3G10720, AT3G10760, AT3G10930, AT3G11460, AT3G11590, AT3G11591, AT3G11760, AT3G11930, AT3G12130, AT3G12830, AT3G12860, AT3G12970, AT3G13120, AT3G13310, AT3G13432, AT3G13510, AT3G13560, AT3G13610, AT3G13672, AT3G13845, AT3G13857, AT3G13930, AT3G13950, AT3G14220,
AT3G14240, AT3G14380, AT3G14480, AT3G14580, AT3G14750, AT3G14800, AT3G14820, AT3G14870, AT3G14890, AT3G15040, AT3G15110, AT3G15240, AT3G15250, AT3G15520, AT3G15680, AT3G15700, AT3G15710, AT3G15740, AT3G15780, AT3G16280, AT3G16330, AT3G16510, AT3G16530, AT3G16600, AT3G16680,
AT3G16800, AT3G16900, AT3G17080, AT3G17230, AT3G17580, AT3G17640, AT3G18145, AT3G18190, AT3G18250, AT3G18282, AT3G18310, AT3G18360, AT3G18880, AT3G18930, AT3G18950, AT3G18952, AT3G19010, AT3G19035, AT3G19200, AT3G19274, AT3G19320, AT3G19430, AT3G19470, AT3G19500, AT3G19550,
AT3G19560, AT3G19690, AT3G19910, AT3G19920, AT3G20390, AT3G20430, AT3G20530, AT3G20820, AT3G20975, AT3G21290, AT3G21320, AT3G21330, AT3G21600, AT3G21755, AT3G21790, AT3G22070, AT3G22160, AT3G22410, AT3G22415, AT3G22430, AT3G22560, AT3G22800, AT3G22910, AT3G22968, AT3G22970,
AT3G23175, AT3G23350, AT3G23370, AT3G23450, AT3G23460, AT3G23605, AT3G23660, AT3G23700, AT3G23840, AT3G23880, AT3G24070, AT3G24080, AT3G24130, AT3G24216, AT3G24240, AT3G24480, AT3G24530, AT3G24600, AT3G24710, AT3G24715, AT3G25030, AT3G25060, AT3G25260, AT3G25290, AT3G25495,
AT3G25577, AT3G25590, AT3G25630, AT3G25700, AT3G25720, AT3G25727, AT3G25790, AT3G25805, AT3G26020, AT3G26110, AT3G26130, AT3G26560, AT3G26720, AT3G26770, AT3G26800, AT3G26922, AT3G26950, AT3G27025, AT3G27140, AT3G27330, AT3G27473, AT3G27770, AT3G27809, AT3G27870, AT3G28040,
AT3G28160, AT3G28193, AT3G28330, AT3G28580, AT3G28590, AT3G28790, AT3G28830, AT3G29033, AT3G29070, AT3G29240, AT3G29255, AT3G29300, AT3G29570, AT3G29773, AT3G29970, AT3G30212, AT3G30380, AT3G30460, AT3G30834, AT3G30835, AT3G30841, AT3G31317, AT3G31420, AT3G31425, AT3G33055,
AT3G33058, AT3G33530, AT3G41979, AT3G42150, AT3G42220, AT3G42316, AT3G42450, AT3G42660, AT3G43120, AT3G43180, AT3G43230, AT3G43270, AT3G43315, AT3G43420, AT3G43444, AT3G43623, AT3G43660, AT3G43820, AT3G43840, AT3G43930, AT3G43980, AT3G44100, AT3G44150, AT3G44610, AT3G44630,
AT3G44755, AT3G44770, AT3G44950, AT3G45050, AT3G45210, AT3G45330, AT3G45710, AT3G45770, AT3G45810, AT3G45965, AT3G46375, AT3G46430, AT3G46570, AT3G47160, AT3G47580, AT3G47670, AT3G47980, AT3G48380, AT3G48460, AT3G48510, AT3G48515, AT3G48550, AT3G48600, AT3G48760, AT3G48800,
AT3G48940, AT3G48980, AT3G49100, AT3G49140, AT3G49162, AT3G49230, AT3G49300, AT3G49640, AT3G49668, AT3G49796, AT3G49820, AT3G49890, AT3G49925, AT3G49930, AT3G49950, AT3G49970, AT3G50140, AT3G50230, AT3G50301, AT3G50337, AT3G50340, AT3G50370, AT3G50685, AT3G50925, AT3G50940,
AT3G51190, AT3G51270, AT3G51320, AT3G51360, AT3G51370, AT3G51440, AT3G51500, AT3G51930, AT3G51990, AT3G52440, AT3G52470, AT3G52480, AT3G52605, AT3G52800, AT3G53040, AT3G53190, AT3G53550, AT3G53650, AT3G53840, AT3G53860, AT3G53940, AT3G53990, AT3G54130, AT3G54310, AT3G54450,
AT3G54510, AT3G54802, AT3G54940, AT3G55420, AT3G55430, AT3G55485, AT3G55550, AT3G55566, AT3G55573, AT3G55700, AT3G55720, AT3G55780, AT3G55870, AT3G55920, AT3G56420, AT3G56600, AT3G56770, AT3G56790, AT3G57210, AT3G57420, AT3G57470, AT3G57480, AT3G57500, AT3G57830, AT3G58270,
AT3G58440, AT3G58630, AT3G58795, AT3G58930, AT3G58975, AT3G59068, AT3G59940, AT3G60060, AT3G60070, AT3G60090, AT3G60110, AT3G60270, AT3G60318, AT3G60328, AT3G60647, AT3G60730, AT3G60897, AT3G60980, AT3G61020, AT3G61160, AT3G61680, AT3G61720, AT3G61800, AT3G61920, AT3G61980,
AT3G62097, AT3G62570, AT3G62590, AT3G62710, AT3G62820, AT3G62840, AT3G62850, AT3G63380, AT4G00390, AT4G00890, AT4G01000, AT4G01200, AT4G01350, AT4G01400, AT4G01410, AT4G01670, AT4G01703, AT4G01985, AT4G02100, AT4G02220, AT4G02480, AT4G02650, AT4G02660, AT4G02820, AT4G02950,
AT4G03010, AT4G03260, AT4G03298, AT4G03376, AT4G03470, AT4G03480, AT4G03600, AT4G03740, AT4G03823, AT4G03876, AT4G04221, AT4G04276, AT4G04601, AT4G04693, AT4G04730, AT4G04925, AT4G05071, AT4G05400, AT4G06611, AT4G06654, AT4G06700, AT4G06702, AT4G07820, AT4G07931, AT4G07932,
AT4G07950, AT4G07990, AT4G08151, AT4G08190, AT4G09150, AT4G09540, AT4G09560, AT4G10030, AT4G10170, AT4G10270, AT4G10650, AT4G10720, AT4G10750, AT4G11040, AT4G11100, AT4G11270, AT4G11300, AT4G11350, AT4G11400, AT4G11410, AT4G11550, AT4G11570, AT4G11730, AT4G11745, AT4G11845,
AT4G11870, AT4G11950, AT4G12050, AT4G12240, AT4G12290, AT4G12360, AT4G12432, AT4G12590, AT4G12640, AT4G12650, AT4G12680, AT4G12980, AT4G13100, AT4G13120, AT4G13180, AT4G13370, AT4G13440, AT4G13720, AT4G13840, AT4G13990, AT4G14090, AT4G14225, AT4G14260, AT4G14300, AT4G14301,
AT4G14615, AT4G14920, AT4G14980, AT4G15040, AT4G15270, AT4G15460, AT4G15610, AT4G15740, AT4G15980, AT4G16000, AT4G16024, AT4G16040, AT4G16155, AT4G16267, AT4G16460, AT4G16490, AT4G16560, AT4G16770, AT4G16930, AT4G16980, AT4G17440, AT4G17560, AT4G17587, AT4G17840, AT4G17920

Transcription factor: DREB19 (AT2G38340)
